# PVPL

Organism: Caenorhabditis elegans
Source: Alliance of Genome Resources curated wild-type expression

Interneuron, cell body in lumbar ganglion, projects along ventral cord to nerve ring

Genes expressed here (40):
- cam-1 (Tyrosine-protein kinase receptor cam-1): (Nematoda Life Stage, in situ reporter) PMID:28993416
- ceh-100 (Homeobox domain-containing protein): (L4 larva Ce, expression assay) PMID:32814896
- ceh-18 (Homeobox protein ceh-18;POU domain protein): (L4 larva Ce, in situ reporter) PMID:32814896
- ceh-21 (Homeobox protein ceh-21): (L4 larva Ce, in situ reporter) PMID:32814896
- ceh-30 (Homeobox protein ceh-30): (L4 larva Ce, in situ reporter) PMID:32814896
- ceh-38 (Homeobox protein ceh-38;One cut domain family member): (L4 larva Ce, in situ reporter) PMID:32814896
- ceh-39 (Homeobox protein ceh-39): (L4 larva Ce, in situ reporter) PMID:32814896
- ceh-41 (Homeobox domain-containing protein): (L4 larva Ce, in situ reporter) PMID:32814896
- ceh-44 (Homeobox protein cut-like ceh-44): (L4 larva Ce, expression assay) PMID:32814896
- ceh-48 (One cut domain family member): (L4 larva Ce, in situ reporter) PMID:32814896
- ceh-58 (Homeobox domain-containing protein): (L4 larva Ce, expression assay) PMID:32814896
- ceh-74 (Homeobox domain-containing protein): (L4 larva Ce, in situ reporter) PMID:32814896
- ceh-82 (Homeobox domain-containing protein): (L4 larva Ce, in situ reporter) PMID:32814896
- ceh-88 (Homeobox domain-containing protein): (L4 larva Ce, in situ reporter) PMID:32814896
- cho-1 (High-affinity choline transporter 1): (Nematoda Life Stage, in situ reporter) PMID:26705699; (Nematoda Life Stage, in situ reporter) PMID:33378642
- ddr-1 (Discoidin domain-containing receptor A): (Nematoda Life Stage, in situ reporter) PMID:23147028
- dgn-1 (Dystroglycan 1): (Nematoda Life Stage, in situ reporter) PMID:16611689
- dve-1 (Homeobox protein dve-1): (L4 larva Ce, in situ reporter) PMID:32814896
- fmi-1 (Cadherin EGF LAG seven-pass G-type receptor fmi-1): (Nematoda Life Stage, in situ reporter) PMID:20876647; (Nematoda Life Stage, in situ reporter) PMID:23376536
- ida-1 (Receptor-type tyrosine-protein phosphatase-like ida-1): (Nematoda Life Stage, in situ reporter) PMID:11086294
- inx-10 (Innexin;Innexin-10): (Nematoda Life Stage, in situ reporter) PMID:19621339
- inx-7 (Innexin;Innexin-7): (Nematoda Life Stage, in situ reporter) PMID:19621339
- kvs-4 (BTB domain-containing protein;putative voltage-gated potassium channel subunit kvs-4): (Nematoda Life Stage, in situ reporter) PMID:26762178
- lin-11 (Protein lin-11): (L4 larva Ce, expression assay) PMID:32814896; (Nematoda Life Stage, in situ reporter) PMID:26705699; 1 more
- lin-41 (Protein lin-41): (Nematoda Life Stage, expression assay) PMID:35622497
- mbr-1 (Mblk-1-related factor 1): (Nematoda Life Stage, in situ reporter) PMID:33378642; (Nematoda Life Stage, in situ reporter) PMID:16139210
- nhr-67 (Nuclear hormone receptor family member nhr-67): (Nematoda Life Stage, in situ reporter) PMID:19641012
- nlp-7 (Neuropeptide-like protein 7): (Nematoda Life Stage, in situ reporter) PMID:19875417
- nmgp-1 (Neuronal Membrane GlycoProtein): (adult hermaphrodite Ce, in situ reporter) PMID:34816431
- npr-17 (putative G-protein coupled receptor C06G4.5): (Nematoda Life Stage, in situ reporter) PMID:20534837; (Nematoda Life Stage, in situ reporter) PMID:27194330
- nsy-7 (Transcription factor nsy-7): (L4 larva Ce, in situ reporter) PMID:32814896
- odr-2 (Homolog of Odr-2 (Two);Protein quiver;Protein sleepless): (Nematoda Life Stage, in situ reporter) PMID:11139503; (Nematoda Life Stage, in situ reporter) PMID:33378642
- pdf-1 (Pigment dispersing factor homolog pdf-1): (Nematoda Life Stage, in situ reporter) PMID:33378642; (Nematoda Life Stage, in situ reporter) PMID:23143519
- srab-12 (Serpentine Receptor, class AB (class A-like)): (Nematoda Life Stage, in situ reporter) PMID:15618405
- unc-103 (Cyclic nucleotide-binding domain-containing protein;Potassium voltage-gated channel unc-103): (Nematoda Life Stage, in situ reporter) PMID:12684455
- unc-17 (Vesicular acetylcholine transporter unc-17): (Nematoda Life Stage, in situ reporter) PMID:26705699
- unc-30 (Homeobox domain-containing protein;Homeobox protein unc-30): (L4 larva Ce, in situ reporter) PMID:32814896; (Nematoda Life Stage, immunohistochemistry) PMID:7997265; 1 more
- unc-53 (Adapter protein unc-53;Calponin-homology (CH) domain-containing protein): (Nematoda Life Stage, in situ reporter) PMID:12091307
- unc-7 (Innexin;Innexin unc-7): (Nematoda Life Stage, in situ reporter) PMID:19621339
- zag-1 (Zinc finger E-box-binding homeobox protein zag-1): (L4 larva Ce, in situ reporter) PMID:32814896; (Nematoda Life Stage, in situ reporter) PMID:30291162

Identifier: WBbt:0004082
Parent terms: is a PVP
